# adenylylsulfate kinase activity

Organism: Danio rerio
Source: Gene Ontology annotations
Aspect: molecular function
Evidence codes: IEA electronic annotation

Catalysis of the reaction: adenosine 5'-phosphosulfate + ATP = 3'-phosphoadenylyl sulfate + ADP + H+.

Genes annotated directly (1):
- papss2b (3'-phosphoadenosine 5'-phosphosulfate synthase 2b): enables, IEA

Identifier: GO:0004020
Synonyms: adenosine-5'-phosphosulfate 3'-phosphotransferase activity; adenosine-5'-phosphosulphate 3'-phosphotransferase activity; adenylyl-sulfate kinase activity; adenylyl-sulphate kinase activity
Parent terms: is a kinase activity; is a phosphotransferase activity, alcohol group as acceptor
